peptidyl-serine modification
Homo sapiens, Harmonizome dataset GO Biological Process Annotations 2023

The modification of peptidyl-serine. (Gene Ontology, GO_0018209)

Link: http://amigo.geneontology.org/amigo/term/GO_0018209
Set type: biological process
Association: gene-biological process associations from curated gene annotations
Measurement: association by literature curation

Genes (167):
AKT1, AKT2, AKT3, ATM, ATR, AURKA, BRSK1, CAB39, CAMK1, CAMK1D, CAMK1G, CAMK2A, CAMK2B, CAMK2D, CAMK4, CAMKV, CDC7, CDK1, CDK2, CDK5, CDK5R1, CHUK, CLSPN, CRIPTO, CSNK1A1,
CSNK1A1L, CSNK1D, CSNK1E, CSNK1G1, CSNK1G2, CSNK1G3, CSNK2A1, CSNK2A2, DCLK3, DGKQ, DMPK, DYRK1A, DYRK1B, DYRK2, DYRK3, DYRK4, EIF2AK3, GALNT1, GALNT13, GALNT16, GALNT2, GALNT3, GALNT4, GAS6, GRK2,
GSK3B, HIPK1, HIPK2, HIPK3, HIPK4, IKBKB, IKBKE, LATS1, LATS2, LMTK2, LRRK2, MAP3K10, MAP3K12, MAP3K13, MAP3K20, MAP4K1, MAPK1, MAPK12, MAPK13, MAPK14, MAPK8, MAPK9, MAPKAPK2, MAPKAPK3, MAPKAPK5,
MARK1, MARK2, MARK3, MAST1, MAST2, MAST3, MAST4, MASTL, MBOAT4, MGAT5B, MKNK1, MKNK2, MORC3, MTOR, MYO3A, MYO3B, NDNF, NEK6, NEK7, NTMT1, PAK2, PBK, PCK1, PDGFB, PDK3,
PDPK1, PINK1, PKD1, PKN1, PKN2, PKN3, PLK1, PLK2, PNCK, POGLUT1, POGLUT2, POGLUT3, PRKACA, PRKACB, PRKACG, PRKCA, PRKCB, PRKCD, PRKCE, PRKCG, PRKCH, PRKCI, PRKCQ, PRKCZ, PRKD1,
PRKD2, PRKDC, PRKX, RICTOR, ROCK1, ROCK2, RPS6KA3, RPS6KB1, SBK1, SGK1, SGK2, SGK3, SMG1, SRPK1, SRPK2, SRPK3, STK32A, STK32B, STK32C, STK38, STK38L, STK39, STK4, TAF1, TBK1,
TGFBR1, TGFBR2, TLK1, TLK2, TNKS, TOP1, TTBK1, TTBK2, TTK, UHMK1, ULK1, ULK2, ULK3, VRK1, VRK2, VRK3, WNK1
